Nafamostat
Homo sapiens, DSigDB

Evidence: ChEMBL activity

Targets (1):
- ALDH1A1 (aldehyde dehydrogenase 1 family member A1): Potency 22387.2 nM
